Compound: purvalanol A
Species: Homo sapiens
Database: Probes & Drugs

Targets (53):
- ALDH1A1 (aldehyde dehydrogenase 1 family member A1): biochemical pActivity 4.45
- CCNA1 (cyclin A1): biochemical pActivity 7.34
- CCNA2 (cyclin A2): biochemical pActivity 7.34
- CCNB1 (cyclin B1): biochemical pActivity 7.3
- CCNB2 (cyclin B2): biochemical pActivity 7.85; cellular pActivity 8.4
- CCNB3 (cyclin B3): biochemical pActivity 7.85; cellular pActivity 8.4
- CCND1 (cyclin D1): biochemical pActivity 6.07
- CCNE1 (cyclin E1): biochemical pActivity 7.46
- CCNE2 (cyclin E2): biochemical pActivity 7.46
- CDC28: biochemical pActivity 7.1
- CDK1 (cyclin dependent kinase 1): inhibitor; biochemical pActivity 5.88
- CDK2 (cyclin dependent kinase 2): inhibitor; biochemical pActivity 7.46; cellular pActivity 7.16
- CDK4 (cyclin dependent kinase 4): biochemical pActivity 6.07
- CDK5 (cyclin dependent kinase 5): biochemical pActivity 7.12
- CDK5R1 (cyclin dependent kinase 5 regulatory subunit 1): biochemical pActivity 7.12
- CYP1A2 (cytochrome P450 family 1 subfamily A member 2): biochemical pActivity 6.5
- CYP2C19 (cytochrome P450 family 2 subfamily C member 19): biochemical pActivity 4.5
- CYP2C9 (cytochrome P450 family 2 subfamily C member 9): biochemical pActivity 4.4
- CYP2D6 (cytochrome P450 family 2 subfamily D member 6 (gene/pseudogene)): biochemical pActivity 4.4
- CYP3A4 (cytochrome P450 family 3 subfamily A member 4): biochemical pActivity 4.9
- DRD4 (dopamine receptor D4): biochemical pActivity 5.31
- DYRK1A (dual specificity tyrosine phosphorylation regulated kinase 1A): biochemical pActivity 6.52; cellular pActivity 6.52
- FPR1 (formyl peptide receptor 1): cellular pActivity 5.1
- FPR3 (formyl peptide receptor 3): cellular pActivity 5.45
- GPR183 (G protein-coupled receptor 183): cellular pActivity 5.08
- GPR35 (G protein-coupled receptor 35): cellular pActivity 5.01
- GPR65 (G protein-coupled receptor 65): cellular pActivity 5.48
- HIF1A (hypoxia inducible factor 1 subunit alpha): biochemical pActivity 5.0
- HSD17B10 (hydroxysteroid 17-beta dehydrogenase 10): biochemical pActivity 4.5
- HTR1D (5-hydroxytryptamine receptor 1D): biochemical pActivity 5.42
- HTR2C (5-hydroxytryptamine receptor 2C): biochemical pActivity 5.52
- HTR5A (5-hydroxytryptamine receptor 5A): biochemical pActivity 5.12
- HTR6 (5-hydroxytryptamine receptor 6): biochemical pActivity 5.64
- INSR (insulin receptor): biochemical pActivity 5.3
- KDM4E (lysine demethylase 4E): biochemical pActivity 4.5
- KMT2A (lysine methyltransferase 2A): biochemical pActivity 4.68
- LEF: biochemical pActivity 4.9
- MAPK1 (mitogen-activated protein kinase 1): biochemical pActivity 4.5
- MAPK3 (mitogen-activated protein kinase 3): biochemical pActivity 5.05
- MAPT (microtubule associated protein tau): biochemical pActivity 4.95
- MEN1 (menin 1): biochemical pActivity 4.68
- PAK4 (p21 (RAC1) activated kinase 4): biochemical pActivity 6.89
- PFMRK: biochemical pActivity 4.58
- PRKACA (protein kinase cAMP-activated catalytic subunit alpha): biochemical pActivity 5.05
- PRKACB (protein kinase cAMP-activated catalytic subunit beta): biochemical pActivity 5.05
- PRKACG (protein kinase cAMP-activated catalytic subunit gamma): biochemical pActivity 5.05
- RORC (RAR related orphan receptor C): biochemical pActivity 4.85
- SLC6A2 (solute carrier family 6 member 2): biochemical pActivity 5.36
- SRC (SRC proto-oncogene, non-receptor tyrosine kinase): biochemical pActivity 6.62
- STAT6 (signal transducer and activator of transcription 6): biochemical pActivity 5.1
- TMEM97 (transmembrane protein 97): biochemical pActivity 5.95
- TSHR (thyroid stimulating hormone receptor): biochemical pActivity 7.9
- TSPO (translocator protein): biochemical pActivity 5.82
